Gene set: Flower
Species: Homo sapiens
Database: Enrichr library Jensen TISSUES
Set type: genes or proteins expressed in a tissue or cell type
Resource: http://tissues.jensenlab.org/

Genes (25):
- MT-TF (mitochondrially encoded tRNA phenylalanine)
- ALB (albumin)
- APOE (apolipoprotein E)
- PRDM10 (PR/SET domain 10)
- GUSB (glucuronidase beta)
- NGF (nerve growth factor)
- APP (amyloid beta precursor protein)
- DEGS1 (delta 4-desaturase, sphingolipid 1)
- MATK (megakaryocyte-associated tyrosine kinase)
- PSEN1 (presenilin 1)
- GOLPH3 (golgi phosphoprotein 3)
- ACSL6 (acyl-CoA synthetase long chain family member 6)
- MT-TK (mitochondrially encoded tRNA lysine)
- TRPC4AP (transient receptor potential cation channel subfamily C member 4 associated protein)
- F2 (coagulation factor II, thrombin)
- RPS16 (ribosomal protein S16)
- IL6 (interleukin 6)
- LRBA (LPS responsive beige-like anchor protein)
- SPICE1 (spindle and centriole associated protein 1)
- SAMHD1 (SAM and HD domain containing deoxynucleoside triphosphate triphosphohydrolase 1)
- ZNF346 (zinc finger protein 346)
- MT-TH (mitochondrially encoded tRNA histidine)
- AGPS (alkylglycerone phosphate synthase)
- SEPTIN3 (septin 3)
- TNF (tumor necrosis factor)
